Disease: hydroxyprolinemia
Species: Mus musculus
Database: Alliance of Genome Resources disease annotations
Description: An amino acid metabolic disorder that is characterized by elevated hydroxyproline levels, caused by a deficiency of the hydroxyproline oxidase enzyme resulting in deficient degradation of hydroxyproline, and that has material basis in homozygous or compound heterozygous mutation in the proline dehydrogenase-2 (PRODH2) gene on chromosome 19q13.
Identifier: DOID:0051100
Synonyms: 4-Hydroxy-L-Proline Oxidase Deficiency
Parent terms: is a autosomal recessive disease; is a amino acid metabolic disorder
Evidence codes: IEA electronic annotation

Associated genes (1):
- Prodh2 (proline dehydrogenase (oxidase) 2): implicated via orthology, IEA based on PRODH2 (Hsa)
